Organism: Homo sapiens
Source: Alliance of Genome Resources disease annotations
Evidence codes: IAGP association of genotype and phenotype; IEA electronic annotation

Associated genes (3):
- FGFR1 (fibroblast growth factor receptor 1): implicated, IAGP PMID:7874169; IAGP PMID:25251565
- FGFR2 (fibroblast growth factor receptor 2): implicated, IAGP PMID:23532954; IAGP PMID:9677057; IAGP PMID:7668257; 2 more | implicated via orthology, IEA based on Fgfr2 (Mmu)
- TWIST1 (twist family bHLH transcription factor 1): implicated, IAGP PMID:8988166; IAGP

Further genes annotated to more specific terms (4):
GLI3, MEGF8, RAB23, TWIST2

Disease: acrocephalosyndactylia
A synostosis that results in craniosynostosis and syndactyly.
Identifier: DOID:12960
Synonyms: Acrocephalosyndactyly (Apert); Acrocephalosyndactyly, Type 1; Acrocephaly, Skull Asymmetry, and Mild Syndactyly; ACS1; Apert Crouzon Disease; Apert Syndrome
Parent terms: is a syndactyly; is a synostosis; is a craniosynostosis
Child terms with annotated genes: Carpenter syndrome (2); Pfeiffer syndrome (2); Greig cephalopolysyndactyly syndrome (1); Saethre-Chotzen syndrome (3)
